# Cystic, Mucinous, and Serous Neoplasms

Organism: Rattus norvegicus
Source: Rat Genome Database disease ontology annotations
Further genes annotated only to more specific terms: 11022
Evidence codes: ISO sequence orthology

Neoplasms containing cyst-like formations or producing mucin or serum.

Genes annotated directly (2):
- Met (MET proto-oncogene, receptor tyrosine kinase): ISO PMID:18208800
- Spp1 (secreted phosphoprotein 1): ISO PMID:16633066

Identifier: DOID:9008105
Parent terms: is a Glandular and Epithelial Neoplasms
Child terms with annotated genes: cystadenoma (11019); mucinous adenocarcinoma (10); cystadenocarcinoma (11019); signet ring cell adenocarcinoma (4); Mucoepidermoid Tumor (4)
